GO term: long-chain fatty-acyl-CoA metabolic process
Species: Homo sapiens
Database: Gene Ontology annotations
Description: The chemical reactions and pathways involving long-chain fatty-acyl-CoAs, any derivative of coenzyme A in which the sulfhydryl group is in a thioester linkage with a long-chain fatty-acyl group. A long-chain fatty acid has an aliphatic tail containing 13 to 22 carbons.
Identifier: GO:0035336
Synonyms: long-chain fatty acyl CoA metabolic process; long-chain fatty acyl-CoA metabolism
Parent terms: is a fatty-acyl-CoA metabolic process
Child terms with annotated genes: long-chain fatty-acyl-CoA biosynthetic process (19); long-chain fatty-acyl-CoA catabolic process (1)
Aspect: biological process
Evidence codes: IBA biological aspect of ancestor; IDA direct assay; IEA electronic annotation; ISS sequence or structural similarity

Genes annotated directly (7):
- THEM5 (thioesterase superfamily member 5): involved in, IDA PMID:22586271; ISS; IBA; IEA
- FAR1 (fatty acyl-CoA reductase 1): involved in, IDA PMID:15220348; IBA
- FAR2 (fatty acyl-CoA reductase 2): involved in, IDA PMID:15220348; IBA
- ACSL3 (acyl-CoA synthetase long chain family member 3): involved in, IBA
- DGAT1 (diacylglycerol O-acyltransferase 1): involved in, ISS; IEA
- DGAT2 (diacylglycerol O-acyltransferase 2): involved in, IDA PMID:11481335; IEA
- ACSL4 (acyl-CoA synthetase long chain family member 4): involved in, IBA

Further genes annotated to more specific terms (18):
- ELOVL5 (ELOVL fatty acid elongase 5)
- ACSL5 (acyl-CoA synthetase long chain family member 5)
- ACOT7 (acyl-CoA thioesterase 7)
- ELOVL7 (ELOVL fatty acid elongase 7)
- ELOVL1 (ELOVL fatty acid elongase 1)
- ELOVL3 (ELOVL fatty acid elongase 3)
- ELOVL6 (ELOVL fatty acid elongase 6)
- TECR (trans-2,3-enoyl-CoA reductase)
- ELOVL4 (ELOVL fatty acid elongase 4)
- ACSL6 (acyl-CoA synthetase long chain family member 6)
- ELOVL2 (ELOVL fatty acid elongase 2)
- ACSL1 (acyl-CoA synthetase long chain family member 1)
- ACSBG2 (acyl-CoA synthetase bubblegum family member 2)
- ACSBG1 (acyl-CoA synthetase bubblegum family member 1)
- ACSF3 (acyl-CoA synthetase family member 3)
- HACD2 (3-hydroxyacyl-CoA dehydratase 2)
- HSD17B12 (hydroxysteroid 17-beta dehydrogenase 12)
- HACD1 (3-hydroxyacyl-CoA dehydratase 1)
